# infantile hypercalcemia 1

Organism: Mus musculus
Source: Alliance of Genome Resources disease annotations
Evidence codes: IEA electronic annotation

A hypercalcemia that has material basis in homozygous or compound heterozygous mutation in the CYP24A1 gene on chromosome 20q13.

Associated genes (1):
- Cyp24a1 (cytochrome P450, family 24, subfamily a, polypeptide 1): implicated via orthology, IEA based on CYP24A1 (Hsa)

Identifier: DOID:0061136
Synonyms: HCINF1; Idiopathic Hypercalcemia of Infancy
Parent terms: is a autosomal recessive disease; is a inherited metabolic disorder; is a Infantile Hypercalcemia
